MHC CLASS II DEFICIENCY 2
Rattus norvegicus, Rat Genome Database disease ontology annotations

This disease is an immunodeficiency characterized by the onset of recurrent infections (bacterial, viral, fungal, parasitic) in early infancy. Features include failure to thrive, chronic diarrhea, and pulmonary infections. Laboratory studies show decreased numbers of CD4+ T cells with increased CD8+ T cells, impaired T-cell responses, hypogammaglobulinemia, inverted CD4:CD8 ratio, and decreased or absent expression of type II MHC antigens (e.g., HLA-DR, -DQ, and -DP) on the cell surface.

Identifier: DOID:9008745
Synonyms: BARE LYMPHOCYTE SYNDROME, TYPE II, COMPLEMENTATION GROUP B; MHC2D2; RFXANK-RELATED CONDITION
Parent terms: is a MHC class II deficiency
Evidence codes: ISO sequence orthology

Genes annotated directly (1):
- Rfxank (regulatory factor X-associated ankyrin-containing protein): ISO from OMIM; ISO from ClinVar PMID:10803838
